Structure: male genital primordium (female)
Species: Drosophila melanogaster
Database: Alliance of Genome Resources curated wild-type expression
Description: Male genital primordium of the female genital disc. it does not expand much during larval development and constitutes a relatively small part of the disc.
Identifier: FBbt:00001786
Synonyms: female repressed primordium; repressed male genital primordium; RMP; rmp
Parent terms: is a repressed genital primordium; is a male genital primordium; part of female genital disc; part of female organism
Child terms with annotated genes: presumptive female accessory gland (1)

Genes expressed here (1):
- dpp (decapentaplegic): (third instar larval stage, in situ reporter) PMID:10446270

Further genes annotated to more specific terms (1):
- lz (lozenge)
